# establishment of protein localization to mitochondrion (GO:0072655)

Organism: Caenorhabditis elegans
Source: WormEnrichr library GO Biological Process 2018
Set type: genes annotated to a Gene Ontology biological process

Genes (16):
- C34C12.8 (GrpE protein homolog, mitochondrial)
- dnj-21 (Mitochondrial import inner membrane translocase subunit TIM14)
- F32B4.2 (Peroxisome biogenesis protein 3-2-like)
- F45G2.8 (Mitochondrial import inner membrane translocase subunit tim-16)
- F53A3.7 (DNL-type domain-containing protein)
- F56B3.11 (Mitochondrial import inner membrane translocase subunit Tim21;TIM21-like protein, mitochondrial)
- hsp-60 (Chaperonin homolog Hsp-60, mitochondrial;Heat shock protein 60)
- romo-1 (Reactive oxygen species modulator 1)
- scpl-4 (Mitochondrial import inner membrane translocase subunit TIM50)
- timm-17B.1 (putative mitochondrial import inner membrane translocase subunit tim-17B.1)
- timm-17B.2 (Translocase, Inner Mitochondrial Membrane)
- timm-23 (Mitochondrial import inner membrane translocase subunit TIM23)
- tin-44 (putative mitochondrial import inner membrane translocase subunit tin-44)
- tomm-20 (Mitochondrial import receptor subunit TOM20 homolog)
- tomm-40 (Mitochondrial import receptor subunit TOM40 homolog)
- Y94A7B.11 (Reactive oxygen species modulator 1)
